# GO0007169 transmembrane receptor protein tyrosine kinase signaling pathway

Organism: Rattus norvegicus
Source: miEAA, miRWalk GO mature

microRNAs (3):
- rno-miR-133b-3p
- rno-miR-320-3p
- rno-miR-378a-3p
